Organism: Homo sapiens
Source: miEAA, miRTarBase mature

microRNAs (31):
- hsa-miR-130a-3p
- hsa-miR-130a-5p
- hsa-miR-130b-3p
- hsa-miR-142-3p
- hsa-miR-1468-3p
- hsa-miR-19a-3p
- hsa-miR-19b-3p
- hsa-miR-217-5p
- hsa-miR-23a-3p
- hsa-miR-23b-3p
- hsa-miR-23c
- hsa-miR-301a-3p
- hsa-miR-301b-3p
- hsa-miR-3666
- hsa-miR-410-3p
- hsa-miR-4295
- hsa-miR-4432
- hsa-miR-454-3p
- hsa-miR-4671-3p
- hsa-miR-541-5p
- hsa-miR-548aj-5p
- hsa-miR-548aw
- hsa-miR-548f-5p
- hsa-miR-548g-5p
- hsa-miR-548u
- hsa-miR-548x-5p
- hsa-miR-580-5p
- hsa-miR-6073
- hsa-miR-6757-3p
- hsa-miR-6807-3p
- hsa-miR-7161-5p

microRNA set: MMGT1
